Organism: Canis lupus familiaris
Source: Gene Ontology annotations
Aspect: cellular component
Evidence codes: IBA biological aspect of ancestor; IEA electronic annotation

Genes annotated directly (1):
- GRIPAP1 (GRIP1 associated protein 1): is active in, IBA | located in, IEA

GO term: extrinsic component of postsynaptic early endosome membrane
The component of the postsynaptic early endosome membrane consisting of gene products and protein complexes that are loosely bound to one of its surfaces, but not integrated into the hydrophobic region.
Identifier: GO:0098998
Parent terms: is a extrinsic component of postsynaptic endosome membrane; part of postsynaptic early endosome membrane
